Compound: Prochlorperazine dimaleate
Species: Homo sapiens
Database: DSigDB
Evidence: approved drug, PubChem bioassay activity

Targets (6):
- KCNH2 (potassium voltage-gated channel subfamily H member 2): Potency 0.7943 uM
- ABCB1 (ATP binding cassette subfamily B member 1)
- CYP19A1 (cytochrome P450 family 19 subfamily A member 1): Potency 29.8493 uM
- TDP1 (tyrosyl-DNA phosphodiesterase 1): Potency 2.9855 uM; Potency 4.7318 uM
- MPHOSPH8 (M-phase phosphoprotein 8): Potency 25.1189 uM
- AHR (aryl hydrocarbon receptor): Potency 9.4392 uM; AhR Potency (uM) 13.8548 uM
